Organism: Homo sapiens
Source: Harmonizome dataset GO Cellular Component Annotations 2015
Set type: cellular component

Genes (11):
NUAK1, NUAK2, PRKAA1, PRKAA2, PRKAB1, PRKAB2, PRKAG1, PRKAG2, PRKAG3, PRKAR1A, PRKAR2A

Gene list: amp-activated protein kinase complex
A protein complex that possesses AMP-dependent protein kinase activity. (Gene Ontology, GO_0031588)
Link: http://amigo.geneontology.org/amigo/term/GO:0031588
